Organism: Schizosaccharomyces pombe
Source: PomBase single-locus phenotype annotations

Genes whose perturbation gives this phenotype (9):
- ccq1 (shelterin complex HEAT repeat subunit Ccq1): ccq1delta (deletion, gel electrophoresis) PMID:29160296
- pot1 (shelterin complex subunit Pot1): pot1delta (deletion, gel electrophoresis) PMID:17715303
- rap1 (telomere-binding protein Rap1): rap1-I655R (amino_acid_mutation, Not assayed or wild type, gel electrophoresis) PMID:23133674; rap1-deltaPz (partial_amino_acid_deletion, Not assayed or wild type, gel electrophoresis) PMID:23133674; rap1delta (deletion, gel electrophoresis) PMID:23133674; 1 more
- stn1 (telomere cap complex subunit Stn1): stn1delta (deletion, gel electrophoresis) PMID:17715303
- taz1 (telomere length regulator): taz1delta (deletion, gel electrophoresis) PMID:23133674; taz1delta (deletion, gel electrophoresis) PMID:15197176
- ten1 (telomere cap complex subunit Ten1): ten1delta (deletion, gel electrophoresis) PMID:17715303
- ter1 (ncRNA): ter1delta (deletion, gel electrophoresis) PMID:18157152; ter1::his3 (disruption, Null, gel electrophoresis) PMID:18157149
- tpz1 (telomere-protecting protein): tpz1-L449R,W498R,I501R (amino_acid_mutation, Not assayed or wild type, Other) PMID:25330395; tpz1-L449A (amino_acid_mutation, Not assayed or wild type, gel electrophoresis) PMID:25330395; tpz1-Y439R,L445R (amino_acid_mutation, Not assayed or wild type, gel electrophoresis) PMID:25330395; 2 more
- trt1 (telomerase reverse transcriptase Trt1): trt1delta (deletion, gel electrophoresis) PMID:18160711; trt1delta (deletion, gel electrophoresis) PMID:28981863; trt1delta (deletion, gel electrophoresis) PMID:12196391; 1 more

Phenotype: circularized chromosome
A physical cellular phenotype observed in the vegetative growth phase of the life cycle in which one or more chromosomes forms a circle by fusion of its ends.
Identifier: FYPO:0002702
Synonyms: circular chromosomes; circularised chromosome; circularized chromosome during vegetative growth; telomere end-to-end fusion
Parent terms: is a abnormal chromosome morphology during vegetative growth
Child terms with annotated genes: circularized chromosome during mitotic G1 phase (2)
